# Zfp984 (zinc finger protein 984)

Organism: Mus musculus
Source: DoRothEA, low-confidence levels D and E
Confidence scale: A (highest, curated) to E (lowest, predicted from motifs or co-expression)

Confidence E, positive mode of regulation (220):
Iscu, Zfp763, Kat8, Commd6, Arhgef25, Cdadc1, Aip, Parp6, H2aj, Nenf, Grik5, Zfp9, Spata6, Dph7, Zkscan17, Pde1a, Rpl14, Vamp2, Ctsf, Fbxw4, Npr2, Arl6ip4, Eid2b, Enkd1, Rab11fip3,
Cdipt, Add1, Kank2, Radil, Terf2ip, Ezh1, Tmod2, Efhd1, Tulp3, Maf1, Akt3, Tomm7, Czib, Nacad, Ppp1r3f, Zfp2, Tspyl2, Mrps21, Lgi4, Mob2, Tns2, Cacnb1, Sgf29, Hrc, Timm9,
Tmem8b, Prrt1, Prkra, Tceal1, Trpc1, Eno2, Copg1, Scamp2, Ssbp2, Pkd2, Apbb1, Csnk1e, Pfdn5, Pou6f1, 4933405L10Rik, Flt3l, Sorbs3, Evc2, Arhgef17, Dcp1b, Habp4, Cln5, Anks3, Crtc3, Zfp28,
Fcgr2b, Acbd4, Cdkn1b, Amz2, Trpv4, Clpb, Lamb2, Hid1, Rbm47, Rpl29, Arl3, Vdac1, Phf1, Pcbp4, Parl, Il11ra1, Ercc5, Fxyd1, Fcgr3, Rpl37, Epc1, Rnf180, Scmh1, Mill1, Tcea2,
Xpa, Thyn1, Alkbh1, Tubg2, Eif4enif1, Rps25, Mast2, Ilkap, Cramp1, Caml, 4933427D14Rik, Ngdn, Rnf5, Tars3, Eif3g, Piwil4, Zfp7, Maml1, Cep68, Lims2, Aamdc, Usp13, Uimc1, Mill2, Vps72,
Ctsb, Crtap, Rragb, Thoc1, Plcg1, Klhdc1, Nr2f2, Helq, Naca, Lrch2, Ttf1, Cry2, Il11ra2, Dnajc18, Hand2, Zcwpw1, Cdk9, Zfp358, Zfp251, Tsc22d1, Thap7, Tmem240, Pcnp, Negr1, Zfp438,
Dipk1b, Efemp2, Arhgap10, Map7d3, Mutyh, Zfand1, Uvrag, Eif3l, Rpl19, Cbx7, Snrpn, Gon4l, Zkscan14, Slc25a38, Zc3h10, H2az2, Eif3h, Dhcr7, St6galnac6, Rps27rt, Cfap36, 2510002D24Rik, Inpp5a, Brd3os, Ppif,
Bivm, Zscan18, Fmc1, Magi2, Numbl, Rpl4, Zscan21, Cryzl1, Stmn4, Zfp637, Rgs11, Wnt6, Phf2, Lama5, Ccnb1ip1, Dtx3, Anapc16, Nek9, Eif3f, Zbtb4, Mecp2, Lrch1, Emd, Taf3, Sarnp,
Rras, Map3k3, P4hb, Ampd3, Ing1, Prpf3, Nfatc4, Tnfsf12, Zrsr2-ps1, Fbxo31, Cers5, Spry2, Fkbp8, Nt5c3b, Rpl22, Sobp, Gprasp1, Zfp647, Tmem50b, Gtf2ird2
